Organism: Homo sapiens
Source: Harmonizome dataset GeneRIF Biological Term Annotations
Set type: biological term
Association: gene-biological term associations from literature-supported statements describing functions of genes
Measurement: association by literature curation

Genes (155):
ABCA2, ABCA3, ABCB1, ABCC1, ABCC2, ABL1, ACE, ACP1, ADIPOQ, AMH, APC, APOE, APP, APRT, APTX, ATP1A2, AVEN, AVP, BRCA1, BRCA2, BST1, C4A, C4B, CCL2, CD274,
CD34, CD38, CDKL5, CDKN1A, CETP, CFLAR, CHIT1, CHRM2, CKS2, CLCN7, COMT, CR2, CRP, CTLA4, CXCL8, CXCR4, CYP2C19, CYP2C9, CYP3A4, DRD1, DRD4, DTNA, EDN1, EGFR, ESR1,
EYA1, F5, FADS1, FADS2, FCN1, FCN2, FGF23, FLG, FOXP3, FTO, GFAP, GH1, GHR, GJB1, GJB2, GJB6, GOLM1, GPC5, GSTT1, HLA-DRB1, HP, HSD17B4, HTR2A, HTR5A, HTT,
IFNG, IFNL3, IGF1, IGFALS, IL10, IL13, IL17A, IL1B, IL1RN, IL2RB, IL33R, IL4, IL4R, IL5, IL6, IL7R, INS, ITGA2, ITGB3, ITLN1, JAK2, KDM6A, LCN2, LEP, MASP1,
MBL2, MC4R, MLH1, MMP1, MMP9, MS4A2, MSH2, MSH6, MT-TK, NOS3, NPPB, NPY, NTF3, OGN, OPRM1, PABPN1, PDCD1, PLAGL1, POU5F1, PPARG, PROS1, PTH, RET, S100A9, S100B,
SCN5A, SDHB, SHBG, SLC6A3, SNTB2, SPTAN1, TCF4, TGFB1, TH, TLR4, TLR9, TNF, TNFRSF11B, TNFRSF1A, TNFRSF1B, TNFRSF8, TNFSF11, TNFSF13B, TNNI3, TOR1A, TP53, TWIST1, TYMS, UCHL1, UGT1A1,
UGT1A6, UGT1A9, VDR, VEGFA, VIP

Set: year
